insulin receptor internalization (GO:0038016)
Homo sapiens, miEAA, GO Annotations indirect mature

microRNAs (1):
hsa-miR-335-5p
